Phenotype: 2nd posterior cell
Species: Drosophila melanogaster
Database: FlyBase phenotype annotations (phenotypic class, or the anatomical structure affected)

Genes whose perturbation gives this phenotype (1):
- stan (starry night): stan<E45> PMID:10490098; stan<E59> PMID:10490098
